Transcription factor: HAND1 (heart and neural crest derivatives expressed 1)
Species: Homo sapiens
Database: ChEA3 tissue library, lung
Content: genes co-expressed with the factor in samples of this tissue

Co-expressed genes (300):
RP11-678D18.1, EIF4EP4, RP11-852E15.1, PPIAP24, CTD-2312P21.1, RP11-119H12.5, RP11-322L17.1, CDK2AP2P1, KRTAP2-1, HMGN2P30, MKRN6P, PCOTH, CH507-42P11.2, RP11-265B8.5, KRTAP10-4, HSPE1P9, HNRNPA1P5, AC092573.2, HSD11B2, GPR152, OCM, SUMO1P4, PFN1P10, RPL24P7, RP3-339A18.3,
RPL5P14, NME2P1, BDH2P1, RPS3AP53, HSPA8P4, SAPCD2P3, SLC10A2, RP11-326C3.4, ALG1L7P, RP11-314N13.10, NPM1P30, PPIAP23, HINT1P2, VDAC3P1, KRT18P3, ATP5MC1P7, KRT8P2, RP11-163G10.2, TOMM20P1, RP11-585F1.8, RP3-382I10.7, RP11-864G5.1, SEPTIN7P1, RP11-364P2.2, RP3-468K18.6,
AC010095.6, RP11-73M18.11, KRT18P41, AC009502.1, HMGB1P27, AC008753.3, AC105399.2, RPL22P11, CLPS, AP000568.2, AC079305.5, RP5-1073F15.1, GAPDHP54, RP11-58A17.2, GSTP1P1, OR10G2, RPL34P18, RP11-561N12.1, UBE2FP1, IGHV3-35, RP5-1053E7.2, RGS17P1, RP11-416L21.2, TTLL13, SP5,
KRTAP10-5, RPL12P14, PLAC8L1, OR1J1, RP11-235E17.5, CYCSP45, AC092580.1, CHCHD2P3, RP11-330L19.2, PMS2P6, RP11-571F15.2, RP11-76H14.2, KRT18P65, ACTL9, AC004866.1, RP11-1259L22.2, KRT18P16, TH, GAPDHP51, AC002069.5, PAICSP3, HMGB3P20, PSMC1P9, RP11-252P18.1, NRIP3,
RP11-356I18.1, IFT70B, RPL7L1P12, KRTAP4-1, MAMSTR, KRT8P22, ANGPTL6, KARS1P1, SOX30, PDCL3P3, MC5R, RP11-804H8.5, GLB1L3, RP11-536C10.12, RP11-571M6.15, MAGOH3P, SAMD15, NPM1P31, CTD-2007N20.1, RP11-393N4.2, RPL34P27, WWP1P1, RP11-272G22.2, MUSK, AC145141.1,
USP26, ZNF682, AFF3, AC243945.1, RP4-545C24.5, KRT18P17, PSG9, GAPDHP37, RP1-179N16.3, NPM1P12, RP11-46D6.5, ZNF30, CIART, ZNF311, RPS23P2, SPMIP11, ZNF799, CYP51A1P3, CTB-147C22.3, TNFRSF6B, RP11-468N14.6, HNRNPA3P10, CTC-448F2.3, LRRTM1, RP11-460N20.3,
ARL4AP1, RP1-278E11.3, SPAG11B, RPSAP49, NPM1P26, OR10G1P, DMBT1, PHKBP2, VIPAS39, HSF2BP, RP11-159F24.2, SDK2, MTRR, EEF1B2P1, NT5DC4, RPS20P14, MYL11, RP4-800G7.1, AIMP2, NPM1P18, IGHV1OR16-4, RPL7P36, DRGX, IGHV3-29, MEIG1,
AP000859.4, SPAG11A, ZSCAN12P1, TIMM8BP2, KRT8P3, BOLA1, RPL19P21, RPSAP9, DMRTA1, OXCT2P1, RP11-641C17.1, HSP90AA5P, RPL36AP21, FAM50B, RPL5P33, C1QTNF9, SNX8, RP11-621K7.1, HCN1, ZNF287, ZNF816-ZNF321P, APOC4, CNFN, FAM238B, UQCC3,
RP11-146N23.1, RAD51L3-RFFL, RPL29P19, RP5-867C24.1, RP11-134K1.2, PMCHL2, KRT18P32, RPL9P28, PTGER1, IRX5, MRPL2, AC010733.5, PSORS1C1, CHCHD2P2, CSRP3, RP11-54D18.4, CENPS-CORT, PDCD5P2, LCN9, MDP1, NKX2-8, HMGB1P3, ABHD14A-ACY1, CYP2D6, ST13P12,
AC091654.7, SNRPEP5, RP11-570G20.1, TOMM6, DMRT1, TLCD4-RWDD3, ZUP1, PSPHP1, VWA2, PTGER3, ALDOAP2, RP11-468N14.7, CENPVL1, RP11-141O19.1, SULT1D1P, CCDC126, PCP4L1, RP11-543B16.1, RP11-570P14.1, PLAC1, RP11-481K9.4, BMS1P8, SRP72P2, CENPVL3, ZSCAN21,
NPM1P32, NPM1P35, SLC39A4, RP11-349N19.2, GAPDHP29, OR13Z2P, KCTD14, ACAD8, ABCA17P, TNNI3, FGF11, KRT8P30, ZNF239, PLGRKT, KRT18P10, TMEM171, OIP5, USP2, BCCIP, IRX3, FAM47E-STBD1, COL26A1, RP11-665E10.5, NDUFB7, IGSF5,
MRS2, SHH, AC009299.5, RPL7P7, AC006026.9, RP11-380G5.3, RP1-146I3.1, RP11-77K12.7, ATP5MGP3, ACTR5, CYP4A22, IGDCC3, IFT43, FASTKD2, SCUBE2, FTCDNL1, RLN2, LL0XNC01-131B10.2, RHEBP1, MT2P1, SEMA3C, RPL7P8, KLHL7, PTGFR, ROMO1
